Organism: Homo sapiens
Source: miEAA, GO Annotations indirect mature

microRNAs (18):
hsa-miR-136-3p, hsa-miR-1470, hsa-miR-217-5p, hsa-miR-4264, hsa-miR-4286, hsa-miR-4313, hsa-miR-4418, hsa-miR-4469, hsa-miR-4667-3p, hsa-miR-4793-5p, hsa-miR-509-3-5p, hsa-miR-509-5p, hsa-miR-5193, hsa-miR-5196-3p, hsa-miR-622, hsa-miR-6749-3p, hsa-miR-6807-3p, hsa-miR-6887-3p

microRNA set: negative regulation of histone H3-K27 methylation (GO:0061086)
